microRNA set: Igf2bp2
Species: Mus musculus
Database: miEAA, NPInter mature

microRNAs (17):
- mmu-miR-181a-5p
- mmu-miR-1928
- mmu-miR-3064-5p
- mmu-miR-181d-5p
- mmu-miR-133b-3p
- mmu-miR-3085-3p
- mmu-miR-138-5p
- mmu-miR-221-3p
- mmu-miR-181c-5p
- mmu-miR-133a-3p
- mmu-miR-222-3p
- mmu-miR-181b-5p
- mmu-miR-133c
- mmu-miR-296-3p
- mmu-miR-698-3p
- mmu-miR-1982-3p
- mmu-miR-9-3p
